# cardiac endothelial to mesenchymal transition

Organism: Canis lupus familiaris
Source: Gene Ontology annotations
Aspect: biological process
Evidence codes: IEA electronic annotation

A transition where a cardiac endothelial cell loses apical/basolateral polarity, severs intercellular adhesive junctions, degrades basement membrane components and becomes a migratory mesenchymal cell. Endocardial cells (specialized endothelial cells that line the heart) undergo EndMT, and give rise to mesenchymal cells necessary for proper heart development. EndMT, specifically generates valve progenitor cells that give rise to the mitral and tricuspid valves. EndMT also contributes to endocardial cushion formation, as well as to generation of cardiac fibroblasts and smooth muscle cells, but not cardiac myocytes.

Genes annotated directly (1):
- SEMA3C (semaphorin 3C): involved in, IEA

Identifier: GO:0140074
Synonyms: EndMT; EndoMT
Parent terms: is a mesenchymal cell differentiation
